# Two pore segment channels (TPCN)

Organism: Homo sapiens
Source: HGNC gene groups

This small family of 2 members putatively forms cation-selective ion channels. They are predicted to contain two KV-style six-transmembrane domains, suggesting they form a dimer in the membrane. These channels are closely related to CatSper channels and, more distantly, to TRP channels.

Members (2):
- TPCN1 (two pore segment channel 1)
- TPCN2 (two pore segment channel 2)

Identifier: HGNC group 247
Parent terms: subgroup of Voltage gated ion channels; subgroup of Calcium channels
